ITGB2
Homo sapiens, Harmonizome dataset Pathway Commons Protein-Protein Interactions

integrin, beta 2 (complement component 3 receptor 3 and 4 subunit). This gene encodes an integrin beta chain, which combines with multiple different alpha chains to form different integrin heterodimers. Integrins are integral cell-surface proteins that participate in cell adhesion as well as cell-surface mediated signalling. The encoded protein plays an important role in immune response and defects in this gene cause leukocyte adhesion deficiency. Alternative splicing results in multiple transcript variants. [provided by RefSeq, Dec 2014] (NCBI Entrez Gene Database, 3689)

Link: http://www.ncbi.nlm.nih.gov/gene/3689
Set type: interacting protein
Association: protein-protein associations from low-throughput or high-throughput protein-protein interaction data
Measurement: association by data aggregation

Genes (493):
AARS1, ABCD1, ABL1, ACBD3, ACLY, ACOT8, ACTG1, ACTG2, ACTN1, ACTN2, ACTN3, ACTN4, ADK, AFG3L2, AGPAT5, AHCY, AIMP1, ALAD, ALDH18A1, ALDH1L2, ALDH2, ANKS1B, AP1B1, AP1M1, AP2B1,
AP3B1, APEH, ARHGAP4, ARHGEF2, ARHGEF7, ATAD1, ATAD3A, ATAD3C, ATG7, ATL3, ATP1A1, ATP1A2, ATP1A3, ATP1A4, ATP2A1, ATP2A2, ATP2A3, ATP2B1, ATP2B2, ATP2B3, ATP2B4, ATP4A, ATP5F1B, ATP6V1A, ATP6V1B2,
ATP6V1H, ATXN10, BABAM2, BAG6, BUB3, BZW2, CALR, CALU, CAMK2D, CAND1, CANX, CAP1, CAPN1, CAPN2, CAPZA1, CARD9, CARS1, CASC3, CAT, CCT2, CCT3, CCT5, CCT6A, CCT7, CCT8,
CD14, CD226, CD63, CD82, CDC37, CHAF1B, CHI3L1, CHI3L2, CKAP4, CLGN, CLN6, CLTC, CNOT10, CNOT11, CNOT3, COLGALT1, COPA, COPB1, COPB2, COPE, COPG1, COPG2, COPS3, COPS5, CORO7,
CPSF6, CPT1A, CSDE1, CSE1L, CSTF3, CTPS1, CTPS2, CTSD, CUL4A, CUL4B, CYFIP1, CYFIP2, CYRIA, CYRIB, CYTH1, CYTH2, DAB1, DARS1, DCTN2, DDB1, DDOST, DDX6, DHCR24, DHCR7, DHX15,
DHX9, DLST, DNAJA1, DNAJA2, DNAJB11, DNAJC3, DNAJC9, DNM1, DNM1L, DNM2, DNM3, DOCK8, DOK1, DPYSL2, DYNC1I2, DYNC1LI2, EDEM3, EEF1D, EEF1G, EEF2, EFEMP1, EFTUD2, EIF3B, EIF3D, EIF3F,
EIF3H, EIF4A1, EIF4A2, EIF4G1, EIF4G3, ELMO2, EPS8, ERGIC2, ERGIC3, ERLEC1, ERLIN1, ERLIN2, ERP44, ESM1, ESYT1, ESYT2, EVL, EXOC5, FAF2, FAM133B, FAR1, FASN, FCER2, FDFT1, FHL2,
FKBP8, FUT4, FYN, G3BP1, G3BP2, GALK1, GANAB, GARS1, GART, GFPT1, GFPT2, GMPS, GNA12, GNA13, GNAI2, GNAI3, GNAL, GNAO1, GNAS, GNAT3, GRIA1, GRIA2, GRIA3, GRIA4, GRK2,
GRK3, GULP1, H3C2, HADHA, HADHB, HARS1, HAT1, HEATR3, HLA-A, HM13, HNRNPD, HNRNPH1, HNRNPM, HNRNPR, HP, HSP90AA1, HSP90AA2P, HSP90AA4P, HSP90AB1, HSP90AB2P, HSP90AB4P, HSP90B1, HSPA13, HSPA6, HSPA7,
HSPA9, HSPD1, HSPH1, HYOU1, IARS1, ICAM1, ICAM2, ICAM3, ICAM4, ICAM5, IDH1, IDH2, IKBIP, IKBKB, IKBKG, ILK, ILKAP, IMMT, IMPDH2, IPO5, IPO7, IPO8, IPO9, ITGA4, ITGAD,
ITGAL, ITGAM, ITGAX, ITM2B, KARS1, KCTD12, KHSRP, KIF5A, KIF5B, KIF5C, KIR3DL1, KIR3DL2, KLC1, KNG1, KPNB1, KTN1, LANCL1, LARS1, LCK, LCP1, LDLR, LMAN1, LMAN2, LPCAT1, LPCAT2,
LRPPRC, LRRC8C, LSM12, LYN, M6PR, MAGT1, MAPK1, MAPK8IP1, MARS1, MCM2, MCM4, MCM6, MCRIP2, MESD, MOGS, MSH2, MST1, MST1R, MTA2, MYH9, MYO1E, MYO1F, NCAPG, NCKAP1L, NCSTN,
NDUFS1, NEK9, NFKB1, NGLY1, NIBAN1, NOMO1, NONO, NRDC, NSF, NUCLEOLIN, NUMB, OGDH, OGDHL, OLA1, OPLAH, OS9, OTULINL, PABPC1, PABPC3, PABPC4, PAICS, PCBP1, PCBP2, PDCD6IP, PDHA1,
PDHB, PDIA3, PDIA5, PDIA6, PFKL, PFKP, PGRMC1, PHB1, PHGDH, PLAA, PLAUR, PLG, PLIN3, PLOD1, PLS1, PLS3, POLD1, PPA2, PPP1CA, PPP1CB, PPP1CC, PPP2CB, PPP2R2A, PPT1, PRKACA,
PRKACB, PRKAG1, PRKCA, PRKCB, PRKCD, PRKCE, PRKCG, PRKCH, PRKCSH, PRKDC, PRMT1, PRMT5, PRR4, PRTN3, PSMC3, PSMC4, PSMC5, PSMC6, PSMD1, PSMD11, PSMD12, PSMD13, PSMD14, PSMD2, PSMD3,
PSMD4, PSMD6, PSMD7, PTK2, PTK2B, QARS, RAB5IF, RACK1, RANBP9, RAP1A, RAP1B, RARS1, RBBP4, RCN2, RDX, RHOA, RHOB, RHOC, RNF126, RNF5, RNH1, RNPEP, RPLP0, RPN1, RPS6KA1,
RPS6KA2, RPS6KA3, RRM1, SART3, SCAMP3, SCCPDH, SCFD2, SCYL1, SDF2, SDF2L1, SDF4, SDHA, SEC23B, SEC61A1, SEC63, SEH1L, SEL1L, SERPINB8, SERPINH1, SF3A1, SFXN3, SH3BP1, SLC1A5, SLC25A12, SLC25A13,
SLC25A24, SLC3A2, SLC7A5, SMARCB1, SQOR, SRPRA, SSR4, STAT3, STXBP2, SUMF2, SUN1, SUN2, SURF4, SYK, SYNCRIP, TAB2, TARS1, TECR, TIMM50, TLN1, TLN2, TMEM38B, TMEM43, TMPO, TNPO1,
TNPO2, TOR1A, TOR1AIP2, TPP1, TRAP1, TRBC1, TRBV12-3, TRIM28, TRIP13, TUBAL3, TUBB1, TUBB3, TUBB4A, TUBB8, TUFM, TXNDC5, UBA1, UBA7, UBC, UBE3C, UBR5, UGGT1, UQCRC2, USP15, VARS1,
VAV1, VCP, VDAC2, VNN2, VPS35, WASHC5, WDR77, XPO1, XPO4, XPO7, XPOT, XRCC4, XRCC5, XRCC6, YWHAB, YWHAZ, ZMPSTE24, ZWILCH
